odorant binding (GO:0005549)
Homo sapiens, miEAA, GO Annotations indirect mature

microRNAs (48):
- hsa-miR-1236-5p
- hsa-miR-1298-3p
- hsa-miR-146b-5p
- hsa-miR-1827
- hsa-miR-1910-3p
- hsa-miR-2355-3p
- hsa-miR-2467-3p
- hsa-miR-25-3p
- hsa-miR-32-5p
- hsa-miR-335-5p
- hsa-miR-3612
- hsa-miR-3613-3p
- hsa-miR-3614-5p
- hsa-miR-363-3p
- hsa-miR-367-3p
- hsa-miR-3671
- hsa-miR-377-5p
- hsa-miR-4257
- hsa-miR-4537
- hsa-miR-4695-5p
- hsa-miR-4746-3p
- hsa-miR-4762-5p
- hsa-miR-4765
- hsa-miR-4775
- hsa-miR-500a-3p
- hsa-miR-500a-5p
- hsa-miR-501-5p
- hsa-miR-5087
- hsa-miR-5186
- hsa-miR-539-5p
- hsa-miR-548as-3p
- hsa-miR-570-3p
- hsa-miR-607
- hsa-miR-6086
- hsa-miR-629-5p
- hsa-miR-650
- hsa-miR-6500-3p
- hsa-miR-6511a-5p
- hsa-miR-665
- hsa-miR-668-3p
- hsa-miR-676-3p
- hsa-miR-6776-5p
- hsa-miR-6839-3p
- hsa-miR-6840-3p
- hsa-miR-6861-5p
- hsa-miR-876-3p
- hsa-miR-92a-3p
- hsa-miR-92b-3p
